Organism: Homo sapiens
Source: SynGO

Annotated genes (5):
- ACTN1 (actinin alpha 1): PMID 29429936 (intacttissue, cultneuron, cellfree, confocal, ip, rnai, overexpression)
- DNM3 (dynamin 3): PMID 17880892 (cultneuron, confocal, overexpression)
- HOMER1 (homer scaffold protein 1): PMID 17880892 (cultneuron, confocal, overexpression)
- SEPTIN7 (septin 7): PMID 28065648 (intacttissue, cultneuron, confocal, ip, overexpression, antagonist)
- SPTBN2 (spectrin beta, non-erythrocytic 2): PMID 28576936 (intacttissue, cultneuron, em, confocal, patchclamp, rnai, antibody)

Synaptic term: structural constituent of postsynapse
GO term: GO:0099186
